Organism: Homo sapiens
Source: GenCC gene-disease validity submissions

Genes (1):
- FGF4 (fibroblast growth factor 4): limited (autosomal recessive, Ambry Genetics)

Disease: thoracic malformation
Identifier: MONDO:0015929
